Gene list: Head Spot MP:0002939
Species: Mus musculus
Database: Enrichr library MGI Mammalian Phenotype Level 4 2024
Set type: genes associated with a phenotype
Resource: http://www.informatics.jax.org/

Genes (9):
Arb2a Ednrb Eif3c Kit Kitl Mcoln3 Mitf Pax3 Tbx10
